GO term: urea transmembrane transport
Species: Rattus norvegicus
Database: Gene Ontology annotations
Description: The process in which urea, the water-soluble compound H2N-CO-NH2, is transported from one side of a membrane to the other by means of some agent such as a transporter or pore.
Identifier: GO:0071918
Synonyms: urea membrane transport
Parent terms: is a urea transport; is a transmembrane transport
Aspect: biological process
Evidence codes: IBA biological aspect of ancestor; IEA electronic annotation; ISO sequence orthology; ISS sequence or structural similarity

Genes annotated directly (7):
- Aqp9 (aquaporin 9): involved in, ISS; ISO
- Pou3f3 (POU class 3 homeobox 3): acts upstream of or within, ISO
- Slc12a1 (solute carrier family 12 member 1): acts upstream of or within, ISO
- Slc14a1 (solute carrier family 14 member 1 (Kidd blood group)): involved in, IEA; ISS; IBA; ISO
- Slc14a2 (solute carrier family 14 member 2): involved in, IEA; IBA
- Slc14a2_v3: involved in, IEA; IBA
- Umod (uromodulin): acts upstream of or within, ISO

Genes annotated directly: involved in, IEA (4):
Aqp10, Aqp3, Aqp7, Aqp8
